neurofilament cytoskeleton
Rattus norvegicus, Gene Ontology annotations

Intermediate filament cytoskeletal structure that is made up of neurofilaments. Neurofilaments are specialized intermediate filaments found in neurons.

Identifier: GO:0060053
Parent terms: is a intermediate filament cytoskeleton
Aspect: cellular component
Evidence codes: IBA biological aspect of ancestor; IEA electronic annotation; ISO sequence orthology

Genes annotated directly (4):
- Dst (dystonin): located in, ISO
- Nav2 (neuron navigator 2): located in, ISO
- Ndel1 (nudE neurodevelopment protein 1-like 1): located in, ISO
- Synm (synemin): is active in, IBA | located in, IEA; ISO
